IRAK3
Homo sapiens, Harmonizome dataset Pathway Commons Protein-Protein Interactions

interleukin-1 receptor-associated kinase 3. This gene encodes a member of the interleukin-1 receptor-associated kinase protein family. Members of this family are essential components of the Toll/IL-R immune signal transduction pathways. This protein is primarily expressed in monocytes and macrophages and functions as a negative regulator of Toll-like receptor signaling. Mutations in this gene are associated with a susceptibility to asthma. Alternate splicing results in multiple transcript variants. [provided by RefSeq, May 2010] (NCBI Entrez Gene Database, 11213)

Link: http://www.ncbi.nlm.nih.gov/gene/11213
Set type: interacting protein
Association: protein-protein associations from low-throughput or high-throughput protein-protein interaction data
Measurement: association by data aggregation

Genes (33):
- CD14 (CD14 molecule)
- NONO (non-POU domain containing octamer binding)
- IL1R1 (interleukin 1 receptor type 1)
- LDB1 (LIM domain binding 1)
- TLR2 (toll like receptor 2)
- TLR4 (toll like receptor 4)
- HOXB7 (homeobox B7)
- TIRAP (TIR domain containing adaptor protein)
- ECM1 (extracellular matrix protein 1)
- NSA2 (NSA2 ribosome biogenesis factor)
- FOLR1 (folate receptor alpha)
- TLR6 (toll like receptor 6)
- LY96 (lymphocyte antigen 96)
- TRAF6 (TNF receptor associated factor 6)
- IRAK1 (interleukin 1 receptor associated kinase 1)
- TOLLIP (toll interacting protein)
- HSP90AB1 (heat shock protein 90 alpha family class B member 1)
- TICAM2 (TIR domain containing adaptor molecule 2)
- IRAK2 (interleukin 1 receptor associated kinase 2)
- HSP90AA1 (heat shock protein 90 alpha family class A member 1)
- ATP6V0B (ATPase H+ transporting V0 subunit b)
- ADH1B (alcohol dehydrogenase 1B (class I), beta polypeptide)
- CDCA5 (cell division cycle associated 5)
- MYD88 (MYD88 innate immune signal transduction adaptor)
- COPB1 (coat protein complex I subunit beta 1)
- NTRK3 (neurotrophic receptor tyrosine kinase 3)
- IL1RAP (interleukin 1 receptor accessory protein)
- CD36 (CD36 molecule (CD36 blood group))
- UBC (ubiquitin C)
- IL1B (interleukin 1 beta)
- IRAK4 (interleukin 1 receptor associated kinase 4)
- IL1A (interleukin 1 alpha)
- BTK (Bruton tyrosine kinase)
